# E4F1 (E4F transcription factor 1)

Organism: Homo sapiens
Source: ChEA3 tissue library, all tissues
Content: genes co-expressed with the factor in samples of this tissue

Co-expressed genes (300):
AJM1, OR6L2P, GGCX, NTN3, ACP4, RCE1, CIMAP1B, ARHGDIA, IFFO1, ZNF446, CIMAP1A, KAZALD1, COX20, DMPK, FZR1, WFIKKN1, TIGD5, BEST1, PEX39, RTEL1-TNFRSF6B, LRRC24, RP11-69H7.2, LENEP, HEXIM1, AC004980.7,
ZNF79, GSTT1, RECQL4, RNF224, RXFP4, RAB11FIP3, JMJD8, CSNK1D, TRIM41, P2RY11, SPSB2, HSD17B1P1, B3GALT4, FSCN2, ACTL11P, ZNF324, IL17C, MLST8, CBFA2T2, MSLNL, MCRIP2, MCCD1, ZSWIM4, KRT87P, FOXD4L4,
DNASE1L2, FOXD4L3, TEDC2, RNF225, FDPSP8, FREY1, ZNF646, DNAAF8, GPR179, TAS1R3, SLC33A2, DOHH, CTD-2521M24.13, ANTKMT, ZNF276, MAP3K12, CSPG4P11, TEX2, ZNHIT2, SLC27A1, GGA3, ZNF629, TMC5, SLC34A3, ACBD4,
METRN, CFAP410, CTU2, CCDC57, PRR25, ARFGAP2, HAGHL, AC006014.8, C11orf91, DNAH17, GLI4, PANO1, CTB-60B18.10, MSH4, CACTIN, SLC25A10, SLC9A5, CGB7, EME2, SURF6, SPHK2, RP5-935K16.2, PTGER1, ST3GAL2, KBTBD4,
LZTR1, PLEKHG6, POMZP3, ZBTB12, TMEM184A, TMPRSS9, RAB40C, HSD17B1, RAB26, TLCD1, CHRNG, FOXD4L1, RP11-152F13.13, RPL15P4, C8orf82, MAPK15, RHOF, CA15P1, AP000721.4, NSUN5P1, MC1R, SENP3-EIF4A1, SLC25A35, UFSP1, ARHGAP39,
ARHGEF18, MROH2A, PLCH2, KRT8P29, MZF1, BRICD5, VSTM5, CICP16, CSPG4P10, SMPD3, PRSS53, PDF, ZNF831, RNF40, RABL6, MST1, RP4-816N1.8, SLC67A1-AS, FBXL9P, ZBTB45, ARMC7, GBX1, P2RX2, SLC16A11, CTD-2105E13.6,
FLAD1, DUS1L, FAAP100, NQO2, AC005488.11, WDR24, GIPC3, RHOBTB2, PPP1R35, DRC9, CDT1, ZNF814, FKBP6, ZNF8-ERVK3-1, TMEM120B, QRFP, DVL2, IL3RA, MED16, CPTP, TAF6L, PAQR4, PTOV1, LRWD1, BANF1P2,
SPATA2L, SETD1A, ZNF213, SLC46A1, ZNF580, RP11-339B21.8, SIGLEC16, SEC14L2, FAM131A, GMPPB, PYCR3, MPI, ENPP7, GPAA1, BEST4, SIDT2, DBP, IQCN, SLC38A10, LRRC14, FOXM1, MFSD12, SLC25A22, VPS9D1, RP11-216N14.5,
LRFN4, CCDC24, SLC10A5, HPDL, TEX22, LBHD1, NEIL1, INPP5E, HDAC10, C20orf204, PGP, RP11-551L14.7, LCAT, KCNK7, MRNIP, BRAT1, CENPA, HGS, ZNF740, ZNF687, IQCC, SGSH, TLCD3A, CAMTA2, SARM1,
THPO, DDX11L5, CPSF4L, PANK2, SSR4P1, DCST2, COX6B2, KREMEN2, ARRDC1, TSPAN31, AVPR2, STK11, SSC5D, SPSB3, SPAG4, CHMP2A, PHOX2A, SLC50A1, SAMD11, ACAP1, OCEL1, GRIN3B, CTC-281F24.5, ZNF692, AC145212.2,
SLC68A1, FRMD7, SLC12A4, MEIOSIN, CIAO3, SUSD5, PKMYT1, HYPK, DGCR8, TRIM52, CARD14, DENND2B, GALNS, KRABD2, POLR3H, DBNL, PHPT1, C19orf67, TBL3, SPATC1, DDX56, ANKS3, RP11-546B8.6, CTD-2550O8.5, GLIS2,
VWA5B2, SLFNL1, HAS1, ARTN, FAM174C, POM121C, RSPH6A, GPAT2, PRCD, RP11-1223D19.5, THAP7, CBX8, KCND1, SIGLEC11, SLC6A9, NAPRT, FAM86B3P, MAMDC4, TAF10, GPS1, SAMD14, TRAPPC14, CLBA1, CARD9, SP7
